Organism: Canis lupus familiaris
Source: Gene Ontology annotations
Aspect: biological process
Evidence codes: IEA electronic annotation; ISA sequence alignment

Genes annotated directly (1):
- KCNMA1 (potassium calcium-activated channel subfamily M alpha 1): involved in, IEA; ISA PMID:8973172

GO term: response to carbon monoxide
Any process that results in a change in state or activity of a cell or an organism (in terms of movement, secretion, enzyme production, gene expression, etc.) as a result of a carbon monoxide (CO) stimulus.
Identifier: GO:0034465
Parent terms: is a response to oxygen-containing compound
